Signaling by Hedgehog
Homo sapiens, Harmonizome dataset Reactome Pathways 2024

Link: https://reactome.org/PathwayBrowser/#/R-HSA-5358351
Set type: pathway
Association: protein-pathway associations from curated pathways
Measurement: association by literature curation

Genes (136):
ADAM17, ADCY1, ADCY10, ADCY2, ADCY3, ADCY4, ADCY5, ADCY6, ADCY7, ADCY8, ADCY9, ADRM1, ARRB1, ARRB2, BOC, BTRC, CDC73, CDON, CSNK1A1, CUL1, CUL3, DERL2, DHH, DISP2, DRC4,
DYNC2H1, DZIP1, EFCAB7, ERLEC1, EVC, EVC2, FUZ, GAS1, GLI1, GLI2, GLI3, GNAS, GPC5, GPR161, GRK2, GSK3B, HHAT, HHIP, IFT122, IFT140, IFT172, IFT52, IFT57, IFT88, IHH,
INTU, IQCE, ITCH, KIF3A, KIF7, MKS1, NOTUM, NUMB, OFD1, OS9, P4HB, PRKACA, PRKACB, PRKACG, PRKAR1A, PRKAR1B, PRKAR2A, PRKAR2B, PSMA1, PSMA2, PSMA3, PSMA4, PSMA5, PSMA6, PSMA7,
PSMB1, PSMB2, PSMB3, PSMB4, PSMB5, PSMB6, PSMB7, PSMC1, PSMC2, PSMC3, PSMC4, PSMC5, PSMC6, PSMD1, PSMD11, PSMD12, PSMD13, PSMD14, PSMD2, PSMD3, PSMD6, PSMD7, PSMD8, PTCH1, PTCH2,
RBX1, RPGRIP1L, RPS27A, SCUBE2, SEL1L, SEM1, SHH, SKP1, SMO, SMURF1, SMURF2, SPOP, SPOPL, SUFU, SYVN1, TTC21B, TUBA1A, TUBA1B, TUBA1C, TUBA3C, TUBA4A, TUBB1, TUBB2A, TUBB2B, TUBB3,
TUBB4A, TUBB4B, TUBB6, TULP3, UBA52, UBB, UBC, ULK3, VCP, WDR19, WDR35
